Organism: Homo sapiens
Source: DSigDB
Evidence: approved drug, ChEMBL activity

Targets (5):
- CYP3A4 (cytochrome P450 family 3 subfamily A member 4)
- CYP1A2 (cytochrome P450 family 1 subfamily A member 2)
- CYP2C19 (cytochrome P450 family 2 subfamily C member 19)
- KCNH2 (potassium voltage-gated channel subfamily H member 2): Potency 7943.3 nM
- CYP2C9 (cytochrome P450 family 2 subfamily C member 9)

Compound: quinidine
